Organism: Mus musculus
Source: Rat Genome Database disease ontology annotations
Evidence codes: IAGP association of genotype and phenotype; IMP mutant phenotype; ISO sequence orthology

Genes annotated directly (14):
- Abcb4 (ATP-binding cassette, sub-family B member 4): ISO from ClinVar PMID:25741868; ISO from CTD PMID:8698195
- Ccl2 (C-C motif chemokine ligand 2): treatment, ISO PMID:17102917
- Col1a1 (collagen, type I, alpha 1): ISO from CTD PMID:25055964
- Cxcl2 (C-X-C motif chemokine ligand 2): treatment, ISO PMID:17102917
- Egr1 (early growth response 1): ISO from CTD PMID:25055964
- Itgb6 (integrin beta 6): ISO from CTD PMID:25055964
- Krt19 (keratin 19): ISO from CTD PMID:25055964
- Muc17 (mucin 17, cell surface associated): ISO PMID:19032457
- Nras (Nras proto-oncogene, GTPase): ISO PMID:30690835
- Pkhd1 (polycystic kidney and hepatic disease 1): IAGP PMID:29158418
- Tgfb2 (transforming growth factor, beta 2): ISO from CTD PMID:25055964
- Timp1 (tissue inhibitor of metalloproteinase 1): ISO from CTD PMID:25055964
- Tlr2 (toll-like receptor 2): disease progression, IMP PMID:30340822
- Vdr (vitamin D (1,25-dihydroxyvitamin D3) receptor): ISO PMID:28146070

Further genes annotated to more specific terms (17):
- Bcl2l11 (BCL2 like 11)
- Mir200b (microRNA 200b)
- Mir155 (microRNA 155)
- H2-Ab1 (histocompatibility 2, class II antigen A, beta 1)
- Ubash3a (ubiquitin associated and SH3 domain containing, A)
- Vegfa (vascular endothelial growth factor A)
- Cftr (CF transmembrane conductance regulator)
- Cldn1 (claudin 1)
- Tnf (tumor necrosis factor)
- Dcdc2a (doublecortin domain containing 2a)
- Gnrhr (gonadotropin releasing hormone receptor)
- Nos2 (nitric oxide synthase 2, inducible)
- Mst1 (macrophage stimulating 1 (hepatocyte growth factor-like))
- Dnase1 (deoxyribonuclease I)
- Krt18 (keratin 18)
- Hif1a (hypoxia inducible factor 1, alpha subunit)
- Dock8 (dedicator of cytokinesis 8)

Disease: cholangitis
A bile duct disease that is an inflammation of the bile duct.
Identifier: DOID:9446
Synonyms: cholangitides
Parent terms: is a bile duct disease
Child terms with annotated genes: sclerosing cholangitis (19); chronic cholangitis (1)
